Disease: Huntington's disease-like 2
Species: Homo sapiens
Database: Alliance of Genome Resources disease annotations
Description: A neurodegenerative disease characterized by involuntary movements and abnormalities of voluntary movements, psychiatric symptoms, weight loss, and dementia with onset in the fourth decade and death about 20 years after disease onset, and has material basis in autosomal dominant inheritance of heterozygous expansion of a CAG/CTG repeat in the junctophilin-3 gene (JPH3) on chromosome 16q24.
Identifier: DOID:0090104
Synonyms: HDL2; Huntington Disease-Like 2; JPH3-RELATED CONDITION
Parent terms: is a choreatic disease; is a neurodegenerative disease; is a dementia; is a cognitive disorder; is a Nervous System Heredodegenerative Disorders
Evidence codes: IAGP association of genotype and phenotype

Associated genes (1):
- JPH3 (junctophilin 3): implicated, IAGP
